# abnormal ribosomal stalling

Organism: Mus musculus
Source: Mouse Genome Informatics, Mammalian Phenotype annotations of single-gene genotypes

any anomaly in the ability of cells to clear a ribosomal complex that has become stuck in the process of translational elongation

Genes whose perturbation gives this phenotype (1):
- n-TRtct5 (nuclear encoded tRNA arginine 5 (anticodon TCT)): n-TRtct5<m1J>/n-TRtct5<m1J> PMID:25061210

Identifier: MP:0021081
Parent terms: is a abnormal translational elongation; is a abnormal ribosome physiology
